arrest of spermiogenesis
Mus musculus, Mouse Genome Informatics, Mammalian Phenotype annotations of single-gene genotypes

block in the process by which a spermatid transforms into a functional spermatozoon

Identifier: MP:0008279
Synonyms: arrest of spermatid cell development; arrest of spermatid development
Parent terms: is a arrest of spermatogenesis; is a abnormal spermiogenesis

Genes whose perturbation gives this phenotype (27):
- Adad2 (adenosine deaminase domain containing 2): Adad2<em1Shnk>/Adad2<em1Shnk> PMID:36930220; Adad2<em2Shnk>/Adad2<em2Shnk> PMID:36930220; Adad2<em2Osb>/Adad2<em2Osb> PMID:36698249
- Agfg1 (ArfGAP with FG repeats 1): Agfg1<tm1Jvd>/Agfg1<tm1Jvd> PMID:11711676
- Boll (boule homolog, RNA binding protein): Boll<tm1Eyx>/Boll<tm1Eyx> PMID:20335278
- Btbd18 (BTB domain containing 18): Btbd18<tm1Dean>/Btbd18<tm1Dean> PMID:28292424
- Cadm1 (cell adhesion molecule 1): Cadm1<tm1Momo>/Cadm1<tm1Momo> PMID:16382161
- Cep70 (centrosomal protein 70): Cep70<em1Qiao>/Cep70<em1Qiao> PMID:33980814
- Chd5 (chromodomain helicase DNA binding protein 5): Chd5<tm1.2Gmbr>/Chd5<tm1.2Gmbr> PMID:24252660
- Cyp19a1 (cytochrome P450, family 19, subfamily a, polypeptide 1): Cyp19a1<tm1Esi>/Cyp19a1<tm1Esi> PMID:10393934
- Dhh (desert hedgehog): Dhh<tm1Amc>/Dhh<tm1Amc> PMID:8805249
- Ehd1 (EH-domain containing 1): Ehd1<tm1.2Haba>/Ehd1<tm1.2Haba> PMID:20359371
- Fads2 (fatty acid desaturase 2): Fads2<tm1Wst>/Fads2<tm1Wst> PMID:19172737; Fads2<tm1Mtna>/Fads2<tm1Mtna> PMID:21653892
- Fbxo7 (F-box protein 7): Fbxo7<tm1a(EUCOMM)Wtsi>/Fbxo7<tm1a(EUCOMM)Wtsi> PMID:30840666
- Ggnbp2 (gametogenetin binding protein 2): Ggnbp2<Gt(IST12476F10)Tigm>/Ggnbp2<Gt(IST12476F10)Tigm> PMID:28823874
- Gtf2a1 (general transcription factor II A, 1): Gtf2a1<tm1.1Jjdh>/Gtf2a1<tm1.1Jjdh> PMID:24176642
- H3f3b (H3.3 histone B): H3f3b<tm1.2Mnn>/H3f3b<+> PMID:23315948
- Map2 (microtubule-associated protein 2): Map2<repro4>/Map2<repro4> PMID:24501684
- olt (oligotriche): olt/olt PMID:8025157
- Pafah1b1 (platelet-activating factor acetylhydrolase, isoform 1b, subunit 1): Pafah1b1<Gt(IRESBetageo)1Hha>/Pafah1b1<Gt(IRESBetageo)1Hha> PMID:13129914
- Ppp1cc (protein phosphatase 1 catalytic subunit gamma): Ppp1cc<tm1Var>/Ppp1cc<tm1Var> PMID:17301292
- Rbm5 (RNA binding motif protein 5): Rbm5<sda>/Rbm5<sda> PMID:23935508
- Rfx2 (regulatory factor X, 2 (influences HLA class II expression)): Rfx2<tm1.1Wrth>/Rfx2<tm1.1Wrth> PMID:26162102; Rfx2<tm1.2Wrth>/Rfx2<tm1.2Wrth> PMID:26162102; Rfx2<tm1Hncs>/Rfx2<tm1Hncs> PMID:26853561
- Sox30 (SRY (sex determining region Y)-box 30): Sox30<tm1a(KOMP)Wtsi>/Sox30<tm1a(KOMP)Wtsi> PMID:29247201; Sox30<em1Laye>/Sox30<em1Laye> PMID:29866902
- Spata16 (spermatogenesis associated 16): Spata16<em2Osb>/Spata16<em2Osb> PMID:29065458
- t (t-complex): t<AE5>/t<AE5> PMID:1003081
- Tasp1 (taspase, threonine aspartase 1): Tasp1<tm1.1Jjdh>/Tasp1<tm1.1Jjdh> PMID:24176642
- Tbpl1 (TATA box binding protein-like 1): Tbpl1<tm1Rgr>/Tbpl1<tm1Rgr> PMID:11352070; Tbpl1<tm1Saco>/Tbpl1<tm1Saco> PMID:11463376
- Zfp628 (zinc finger protein 628): Zfp628<em1Frei>/Zfp628<em1Frei> PMID:31932482
